regulation of cyclin-dependent protein serine/threonine kinase activity (GO:0000079)
Gallus gallus, miEAA, GO Annotations indirect mature

microRNAs (1):
gga-miR-103-3p
